# Soluble guanylate cyclases (GUCY1)

Organism: Homo sapiens
Source: HGNC gene groups

Soluble guanylyl cyclase (sGC) is the only known receptor for nitric oxide, NO. It is soluble, i.e. completely intracellular. Most notably, this enzyme is involved in vasodilation. In humans, it is encoded by the genes GUCY1A1, GUCY1A2, GUCY1B2 and GUCY1B3.  It is classified under EC number 4.6.1.2.

Members (4):
- GUCY1A1 (guanylate cyclase 1 soluble subunit alpha 1)
- GUCY1A2 (guanylate cyclase 1 soluble subunit alpha 2)
- GUCY1B1 (guanylate cyclase 1 soluble subunit beta 1)
- GUCY1B2 (guanylate cyclase 1 soluble subunit beta 2 (pseudogene))

Identifier: HGNC group 820
Parent terms: subgroup of Guanylate cyclases (GUCY)
